Organism: Homo sapiens
Source: miEAA, GO Annotations indirect mature

microRNAs (5):
hsa-miR-429 hsa-miR-503-3p hsa-miR-335-5p hsa-miR-24-3p hsa-miR-340-5p

microRNA set: negative regulation of chronic inflammatory response (GO:0002677)
